GO Biological Process 2018
Organism: Drosophila melanogaster
Source: FlyEnrichr
Each entry lists genes annotated to a Gene Ontology biological process.

Smg5, Ogg1, RPA1, rad50, Smg6 (telomere maintenance via telomere lengthening (GO:0010833))
CG11700, Ubi-p5E, RpS27A, Ubi-p63E, Nedd8, RpL40 (modification-dependent macromolecule catabolic process (GO:0043632))
Sema2a, Sema1a, Sema2b, Sema1b, Sema5c (neural crest cell development (GO:0014032))
Mst27D, Eb1, CG15306, CG32371, CG18190, CG2955 (protein localization to microtubule end (GO:1905725))
Pi3K59F, Pi3K68D, fwd, Pi3K92E, Pi4KIIIalpha (inositol lipid-mediated signaling (GO:0048017))
